# spermatogonial cyst

Organism: Drosophila melanogaster
Source: FlyBase phenotype annotations (phenotypic class, or the anatomical structure affected)

A male germline cyst consisting of 2 cyst cells and one primary spermatogonial cell. The latter is the mitotic founder of a cyst of secondary spermatogonia. Following 4 mitotic divisions, the spermatogonial cyst becomes a primary spermatocyte cyst.

Genes whose perturbation gives this phenotype (9):
- bam (bag of marbles): bam<hs.PO> (heat sensitive) PMID:20018708; bam<ΔPEST> PMID:20018708; bam<Δ86> PMID:20018708
- car (carnation): car<1> PMID:23523076
- cathD (cathepsin D): cathD<1> PMID:23523076
- Dcp-1 (Death caspase-1): Dcp-1<Prev1> PMID:23523076
- dor (deep orange): dor<4> PMID:23523076
- Drice (Death related ICE-like caspase): Drice<Δ1> PMID:23523076
- ex (expanded): ex<k12913> (cell non-autonomous, somatic clone) PMID:18095349; ex<AP49> (cell non-autonomous, somatic clone) PMID:18095349; ex<e1> (cell non-autonomous, somatic clone) PMID:18095349
- how (held out wings): how<stru-3R-3> (germline clone) PMID:20362539
- HtrA2 (HTRA2-related serine protease): HtrA2<Δ1> PMID:23523076; HtrA2<IFD> PMID:23523076

Further genes annotated to more specific terms (15):
- Pc (Polycomb)
- hyd (hyperplastic discs)
- Strip (Striatin interacting protein)
- hop (hopscotch)
- Klp10A (Kinesin-like protein at 10A)
- Doa (Darkener of apricot)
- Cdk1 (Cyclin-dependent kinase 1)
- drpr (draper)
- p53 (p53)
- OdsH (Ods-site homeobox)
- msi (musashi)
- Debcl (Death executioner Bcl-2)
- l(1)12 (lethal (1) 12)
- east (enhanced adult sensory threshold)
- tut (tumorous testis)

Identifier: FBbt:00007138
Parent terms: is a male germline cyst
Child terms with annotated genes: spermatogonium (16)
